Set: CEP55
Species: Homo sapiens
Database: Enrichr library BioPlex 2017
Set type: proteins that physically interact with the named protein or belong to its complex
Resource: http://bioplex.hms.harvard.edu/

Genes (11):
- BORCS6 (BLOC-1 related complex subunit 6)
- BSPRY (B-box and SPRY domain containing)
- CALCOCO2 (calcium binding and coiled-coil domain 2)
- CCDC183 (coiled-coil domain containing 183)
- CCDC6 (coiled-coil domain containing 6)
- FAM167A (family with sequence similarity 167 member A)
- GRAMD1B (GRAM domain containing 1B)
- MIA2 (MIA SH3 domain ER export factor 2)
- SYNC (syncoilin, intermediate filament protein)
- TRAPPC12 (trafficking protein particle complex subunit 12)
- TSC22D3 (TSC22 domain family member 3)
